Set: ribosome assembly (GO:0042255)
Species: Danio rerio
Database: FishEnrichr library GO Biological Process GeneRIF Predicted zscore
Set type: genes predicted for the term from their co-expression with genes already linked to it

Genes (75):
ajuba, ak2, akt2, alcamb, arf1, cad, cct2, cdk1, cdkn1ca, cdx4, ddx27, dhfr, dld, dlx3b, dpy30, eif1axb, eif2a, eif3ha, eif4ebp3l, fbl, fzd7a, gar1, glrx3, gspt1l, hars,
hells, her8a, hes3, hoxd4a, iars1, inppl1a, kri1, meox1, metap2b, mthfd1b, myf5, naa10, naca, nme2b.1, nog1, nolc1, nop10, olig4, pak2a, panx1a, pcna, pes1, plod1a, polr1c, polr1d,
prim1, prps1a, psmd10, ptbp1a, rpl22, rpl22l1, rpl36, rpl5a, rps19, ruvbl2, sae1, sec13, sec31a, selenoh, smo, snu13b, ssrp1a, tars1, ube2ib, utp25, wdr36, wls, wnt5b, yap1, ybx1
